microRNA set: GO0006979 response to oxidative stress
Species: Mus musculus
Database: miEAA, miRWalk GO mature

microRNAs (51):
- mmu-miR-195a-5p
- mmu-miR-26a-5p
- mmu-miR-219a-5p
- mmu-miR-34c-5p
- mmu-miR-199a-3p
- mmu-miR-34b-5p
- mmu-miR-340-5p
- mmu-miR-204-5p
- mmu-miR-320-3p
- mmu-miR-503-5p
- mmu-miR-15a-5p
- mmu-miR-324-3p
- mmu-miR-497a-5p
- mmu-miR-19b-3p
- mmu-miR-124-3p
- mmu-let-7e-5p
- mmu-let-7e
- mmu-miR-24-3p
- mmu-miR-758-3p
- mmu-miR-135b-5p
- mmu-miR-122-5p
- mmu-miR-30e-5p
- mmu-miR-205-5p
- mmu-let-7b-5p
- mmu-miR-17-5p
- mmu-miR-16-5p
- mmu-miR-425-5p
- mmu-miR-136-5p
- mmu-miR-362-5p
- mmu-miR-181a-5p
- mmu-miR-181a-1-3p
- mmu-miR-20a-5p
- mmu-miR-199a-5p
- mmu-miR-210-3p
- mmu-miR-135a-5p
- mmu-miR-223-3p
- mmu-miR-34a-5p
- mmu-miR-101a-3p
- mmu-miR-7b-5p
- mmu-miR-375-3p
- mmu-miR-149-5p
- mmu-miR-541-5p
- mmu-miR-212-3p
- mmu-miR-132-3p
- mmu-miR-93-5p
- mmu-miR-190a-5p
- mmu-mir-132
- mmu-miR-301b-3p
- mmu-miR-297a-5p
- mmu-miR-9-5p
- mmu-miR-449a-5p
